pyrimidine nucleoside metabolic process
Gallus gallus, Gene Ontology annotations

The chemical reactions and pathways involving any pyrimidine nucleoside, one of a family of organic molecules consisting of a pyrimidine base covalently bonded to ribose (a ribonucleoside) or deoxyribose (a deoxyribonucleoside).

Identifier: GO:0006213
Synonyms: pyrimidine nucleoside metabolism
Parent terms: is a nucleoside metabolic process; is a pyrimidine-containing compound metabolic process
Child terms with annotated genes: pyrimidine deoxyribonucleoside metabolic process (2); pyrimidine ribonucleoside metabolic process (3); pyrimidine nucleoside biosynthetic process (2); pyrimidine nucleoside catabolic process (4)
Aspect: biological process
Evidence codes: IEA electronic annotation

Genes annotated directly (1):
- LOC121109235 (thymidine phosphorylase): involved in, IEA

Further genes annotated to more specific terms (5):
CDA, TK1, UPB1, UPP1, UPP2
